Disease: autosomal recessive intellectual developmental disorder 37
Species: Homo sapiens
Database: Alliance of Genome Resources disease annotations
Description: An autosomal recessive intellectual developmental disorder that has material basis in homozygous mutation in the ANK3 gene on chromosome 10q21.
Identifier: DOID:0081202
Synonyms: ANK3-RELATED CONDITION; INTELLECTUAL DISABILITY-HYPOTONIA-SPASTICITY-SLEEP DISORDER SYNDROME; mental retardation, autosomal recessive 37; MRT37
Parent terms: is a autosomal recessive intellectual developmental disorder
Evidence codes: IAGP association of genotype and phenotype

Associated genes (1):
- ANK3 (ankyrin 3): implicated, IAGP
